LYVE1 (Homo sapiens): relations recorded in curated interaction databases

LYVE1 interacts with AIG1 (IntAct/BioGRID) [PMID 32296183]; AQP10 (IntAct/BioGRID) [PMID 32296183]; CLCN7 (IntAct/BioGRID) [PMID 32296183]; CYSRT1 (IntAct/BioGRID) [PMID 32296183]; EMP3 (IntAct/BioGRID) [PMID 32296183]; KRT34 (IntAct/BioGRID) [PMID 32296183]; KRTAP10-3 (BioGRID) [PMID 25416956]; KRTAP10-8 (IntAct/BioGRID) [PMID 25416956]; KRTAP12-3 (IntAct/BioGRID) [PMID 32296183]; KRTAP6-2 (IntAct/BioGRID) [PMID 32296183]; KRTAP9-2 (IntAct/BioGRID) [PMID 32296183]; NBPF19 (BioGRID) [PMID 32296183]; NINJ2 (IntAct/BioGRID) [PMID 32296183]; NOTCH2NLA (BioGRID) [PMID 32296183]; NOTCH2NLC (IntAct) [PMID 32296183]; NRSN1 (IntAct/BioGRID) [PMID 32296183]; PDGFB (BioGRID) [PMID 7829517]; PIGF (IntAct/BioGRID) [PMID 32296183]; SERP2 (IntAct/BioGRID) [PMID 32296183]; SLC30A2 (IntAct/BioGRID) [PMID 32296183]; SLC38A7 (IntAct/BioGRID) [PMID 32296183]; SLC41A2 (IntAct/BioGRID) [PMID 32296183]; THSD7A (IntAct/BioGRID) [PMID 32296183]; THSD7B (IntAct/BioGRID) [PMID 32296183]; UBE2J1 (IntAct/BioGRID) [PMID 32296183].
LYVE1 interacts with VEGFA (BioGRID) [PMID 7829517]; YIPF6 (IntAct/BioGRID) [PMID 32296183].